Organism: Canis lupus familiaris
Source: Gene Ontology annotations
Aspect: biological process
Evidence codes: IBA biological aspect of ancestor; IEA electronic annotation

Genes annotated directly: involved in, IEA (10):
- CRYBA1 (crystallin beta A1)
- CRYBA2 (crystallin beta A2)
- CRYGA (crystallin gamma A)
- CRYGB (crystallin gamma B)
- FOXE3 (forkhead box E3)
- LOC609894 (gamma-crystallin F)
- MED1 (mediator complex subunit 1)
- NHS (NHS actin remodeling regulator)
- PROX1 (prospero homeobox 1)
- SIX3 (SIX homeobox 3)

Genes annotated directly: involved in, IBA; IEA (10):
- CRYAA (crystallin alpha A)
- CRYBB2 (crystallin beta B2)
- CRYBA4 (crystallin beta A4)
- CRYGC (crystallin gamma C)
- CRYGD (crystallin, gamma D)
- CRYBB3 (crystallin beta B3)
- CRYBG3 (crystallin beta-gamma domain containing 3)
- CRYGN (crystallin gamma N)
- CRYBB1 (crystallin beta B1)
- CRYGS (crystallin gamma S)

Further genes annotated to more specific terms (12):
A0A8I3N3D5 NF2 EPHA2 TDRD7 TMOD1 LCTL SOX11 HIPK2 MAF HSF4 ATF4 BFSP1

GO term: lens development in camera-type eye
The process whose specific outcome is the progression of the lens over time, from its formation to the mature structure. The lens is a transparent structure in the eye through which light is focused onto the retina. An example of this process is found in Mus musculus.
Identifier: GO:0002088
Synonyms: lens development; lens development in camera-style eye
Parent terms: is a animal gross anatomical part developmental process; part of camera-type eye development
Child terms with annotated genes: lens morphogenesis in camera-type eye (7); lens fiber cell differentiation (11)
